Organism: Mus musculus
Source: Enrichr library MGI Mammalian Phenotype Level 4 2024
Set type: genes associated with a phenotype
Resource: http://www.informatics.jax.org/

Genes (224):
Abcb4, Dcc, Ackr5, Acsl5, Add2, Agbl4, Agpat2, Agtr1a, Ahr, Aif1l, Aire, Alox15, Ank1, Anxa1, Apbb1ip, Apoe, Arf4, Asah1, Bcl2l11, Bcl2l12, Bcl3, Bco2, Bhmt, Bok, Bsg,
Btbd16, C4a, C9orf72, Cacna2d2, Ccl17, Ccl25, Ccne1, Cd5, Cd72, Cdk12, Cdkn1a, Cdkn1b, Chst10, Cldn12, Col4a5, Coro1a, Cox6b1, Csf1r, Ctdspl2, Ctsa, Ctsg, Cul5, Cxcr2, Cybb, Dbnl,
Dck, Dhx40, Diaph1, Dido1, Dock2, Dusp16, Dusp6, E2f2, Egln1, Egr1, Lbp, Eif2ak1, Epas1, Epb42, Epgn, Epo, Etfb, Etv6, Ezh2, Fasl, Fas, Fbxo7, Fech, Fer, Foxp3,
Gata1, Gba1, Gigyf2, Glmp, Glrb, Cycs, Gngt2, Gpi1, Gpld1, Grk6, Havcr1, Havcr2, Hcst, Hgsnat, Hk1, Hmox2, Hsd17b3, Hsh2d, Hspbap1, Ids, Il10rb, Inpp5d, Irag1, Irf4, Irf8,
Itch, Junb, Kcnn4, Kif15, Kiss1r, Klf1, Klf3, Knop1, Krt1, Lat, Lcmt1, Lcn2, Ldha, Lgmn, Lipa, Loricrin, Lta, Lyn, Mapkbp1, Mark2, Marveld2, Mc2r, Mettl23, Mettl25, Mfge8,
Mgrn1, Mir144, MIR146A, Mir451a, Mlh1, Mllt6, Mri1, Ndfip1, Nelfa, Nfe2l2, Nfil3, Nfkb2, Nhlh2, Nmnat3, Myc, Notch3, Npm1, Npy2r, Nr1h4, Oca2, Id3, Panx2, Pappa2, Peli1, Pfkm,
Pgm3, Phf20l1, Pla2g15, Pld4, Plekha5, Pomk, Ppbp, Ppia, Ppp1r15a, Ppt2, Prdm13, Prdx1, Prdx2, Prep, Prkaa1, Prkab1, Procr, Rab2a, Rasa3, Rasgrp1, Raver1, Relb, Rgs4, Rnaseh2a, Rnf115,
Rnf20, Rpusd2, Ryr1, Ryr2, Scarb1, Scn8a, Sell, Spic, Shmt2, Sirpa, Slc11a2, Slc20a1, Slc29a3, Slc3a1, Slc4a4, Slc7a7, Snca, Socs2, Spi1, Spo11, Spred1, Spta1, Steap3, Stim1, Tal1,
Tbk1, Tlr4, Tlr8, Tmem138, Tmprss6, Tnf, Tnfrsf13b, Tnfsf11, Tnip1, Tnr, Tox, Tpi1, Trex1, Trp53, Trpc1, Ttc9, Ulk1, Unc93b1, Usp21, Vhl, Vps33a, Vps4a, Zcchc17, Zfpm1

Gene list: Increased Spleen Weight MP:0004952
